# adenylate cyclase-inhibiting dopamine receptor signaling pathway

Organism: Canis lupus familiaris
Source: Gene Ontology annotations
Aspect: biological process
Evidence codes: IBA biological aspect of ancestor; IEA electronic annotation

An adenylate cyclase-inhibiting G protein-coupled receptor signaling pathway initiated by dopamine binding to its receptor, and ending with the regulation of a downstream cellular process.

Genes annotated directly (4):
- DRD2 (dopamine receptor D2): involved in, IEA; IBA
- DRD3 (dopamine receptor D3): involved in, IEA; IBA
- DRD4 (dopamine receptor D4): involved in, IEA; IBA
- GNAI1 (G protein subunit alpha i1): involved in, IEA

Identifier: GO:0007195
Synonyms: dopamine receptor, adenylate cyclase inhibiting pathway; dopamine receptor, adenylyl cyclase inhibiting pathway; inhibition of adenylate cyclase activity by dopamine receptor signalling pathway
Parent terms: is a adenylate cyclase-inhibiting G protein-coupled receptor signaling pathway; is a G protein-coupled dopamine receptor signaling pathway
